# membrane fusion priming complex

Organism: Homo sapiens
Source: Gene Ontology annotations
Aspect: cellular component
Evidence codes: NAS non-traceable author statement

A protein complex that primes vacuolar or vesicular membranes for fusion with other intracellular membranes, by promoting the dissociation of cis-SNARE complexes.

Genes annotated directly (3):
- SNAP29 (synaptosome associated protein 29): part of, NAS PMID:38340317
- STX17 (syntaxin 17): part of, NAS PMID:38340317
- YKT6 (YKT6 vesicular SNARE protein): part of, NAS PMID:38340317

Identifier: GO:0120124
Synonyms: GATE-16 complex; LMA1 complex
Parent terms: is a protein-containing complex
